# immunodeficiency 85

Organism: Homo sapiens
Source: Rat Genome Database disease ontology annotations
Evidence codes: IAGP association of genotype and phenotype

A primary immunodeficiency disease characterized by onset of atopic eczema and recurrent respiratory infections in the first decade of life that has material basis in heterozygous mutation in the TOM1 gene on chromosome 22q12.

Genes annotated directly (1):
- TOM1 (target of myb1 membrane trafficking protein): IAGP from ClinVar; IAGP from OMIM; IAGP from ClinVar PMID:25741868

Identifier: DOID:0061055
Synonyms: IMD85; immunodeficiency 85 and autoimmunity
Parent terms: is a autosomal dominant disease; is a autoimmune disease; is a primary immunodeficiency disease
